Organism: Homo sapiens
Source: Enrichr library Rare Diseases GeneRIF ARCHS4 Predictions
Set type: genes associated with a disease
Resource: https://www.ncbi.nlm.nih.gov/gene/about-generif

Genes (200):
USP5, EFNB2, SMPD4, MCM4, ANKRD52, SSRP1, CIT, SMG5, SCAF1, FUS, BCAR1, PTPN23, ILF3, TAOK2, AP2B1, TRRAP, GANAB, CDH5, SPTAN1, PHF19, IRAK1, RAVER1, ATP1A1, PKMYT1, CDK16,
UBR4, TFDP1, PPP5C, UBE2S, APLN, TRIM28, FBXL19, SBF1, TUBB, PLXND1, CHERP, NCAPD2, DDB1, STRN4, WDR5, ABL1, TIE1, RASIP1, HIRA, NACC1, SAFB, RANGAP1, SPINDOC, GTF3C1, UBQLN4,
PTMS, SPAG5, PCDH12, NFE2L1, MCM2, AFAP1L1, MYBL2, POLD1, MDC1, NSD2, KLC2, PFKFB3, BCL6B, MLLT1, CHD4, DCTN1, HK1, PHRF1, HUWE1, BAG6, LMNB2, DLL4, YBX1, MTA1, U2AF2,
SF3A2, CDC42BPB, PPFIA4, GNAS, SLC4A2, EIF3B, HCFC1, KIF5B, EIF4G1, SRRM2, SRCAP, MAZ, SUPT6H, TPX2, DHX38, POLR2A, NT5DC2, NUP205, YWHAG, RAB35, TRIP10, E2F1, MMRN2, DOT1L, GNL1,
COL4A2, PGAM1, B4GALT5, CD93, TOMM20, HNRNPUL2-BSCL2, POM121, PSMD3, CIZ1, TTYH3, LMNB1, DOCK6, KHSRP, SRRT, TAF15, HNRNPL, H2AX, NONO, PRPF19, CMTR1, HNRNPUL1, PRRC2B, EEF2, COL4A1, PTPN11,
CCAR2, ASXL1, TCF19, SYMPK, LRRC59, PLCG1, GJA4, PTBP1, EIF4H, UPF1, LSS, HDGF, PKM, FADS2, SETD1A, TNPO2, FSCN1, GCN1, APP, ATN1, ZC3H7B, ATXN2L, LARP1, HYOU1, RNF40,
NCAPG2, GNB1, DAZAP1, SREBF2, CAD, ARHGEF11, SPTBN1, CHTF18, KDM5C, NELFB, TMEM63B, NUP188, MKI67, KIFC1, DYNC1H1, NCOR2, CPSF7, POLE, SNRNP200, ATXN7L3, CLSTN3, SMARCD1, THOP1, PRKCSH, INTS1,
LONP1, MEGF8, PRRC2A, PRPF8, VARS1, FUBP3, MPRIP, SENP3, ZBTB12, TRAP1, FAM168B, INCENP, CNOT3, GDI1, HNRNPA3, CARM1, FLT1, PFKP, ESPL1, AC255361.1, UBA1, DVL3, AP3D1, YKT6, AARS1

Gene list: Gastro-enteropancreatic neuroendocrine tumor
